EHMT1
Homo sapiens, Harmonizome dataset Pathway Commons Protein-Protein Interactions

euchromatic histone-lysine N-methyltransferase 1. The protein encoded by this gene is a histone methyltransferase that is part of the E2F6 complex, which represses transcription. The encoded protein methylates the Lys-9 position of histone H3, which tags it for transcriptional repression. This protein may be involved in the silencing of MYC- and E2F-responsive genes and therefore could play a role in the G0/G1 cell cycle transition. Defects in this gene are a cause of chromosome 9q subtelomeric deletion syndrome (9q-syndrome, also known as Kleefstra syndrome). Alternative splicing results in multiple transcript variants. [provided by RefSeq, May 2014] (NCBI Entrez Gene Database, 79813)

Link: http://www.ncbi.nlm.nih.gov/gene/79813
Set type: interacting protein
Association: protein-protein associations from low-throughput or high-throughput protein-protein interaction data
Measurement: association by data aggregation

Genes (769):
PSMC6, FHOD1, U2SURP, S100A8, HNRNPC, ZNF724, MTA3, SNAPC4, GOLGB1, DDX47, KDM2A, NONO, COPS5, INCENP, MAP2K4, PPARGC1A, SUV39H1, SART1, ATF7, TAF5L, EXOC7, SENP3, EIF3G, SETD6, OSBPL1A,
EWSR1, PPP2CA, TOPBP1, ZMYM4, PSMC3, HNRNPA2B1, GNAS, SEC24C, PARP1, EXOC4, HNRNPH1, HNF4A, PARVB, RBM45, KIF11, SMARCAD1, HIP1R, RAD50, SIN3B, APEX1, SNRPA1, CDC73, VIM, UTP6, DNMT3A,
SRSF7, INTS1, DDB1, TUBA1C, PARP2, PRKDC, TUBB4B, THYN1, OXSR1, KANSL1, EIF2B4, PCBP2, HNRNPK, BRMS1, IPO9, EPHB6, ARHGEF1, BCAS2, LRIF1, GATAD2B, EIF2D, HNRNPF, CCT4, LPAR2, SF3B2,
PRPF6, NR2F6, ZNF638, MAD2L2, EHD4, BMI1, PRPF8, HBS1L, LSM1, MED16, TUBG1, H2AC19, RBMX, WNT16, RAD18, SNRPD3, RREB1, INTS3, ZHX3, MED4, OLA1, WDR33, RBM39, MAU2, NCOR1,
SCYL2, PHF21A, CABIN1, ANAPC1, PGAM5, ZBTB7B, EFTUD2, BTAF1, FASN, HPF1, ARHGAP35, PTBP1, TRRAP, DNM1L, TMPO, MSH2, TP53, SMO, TARDBP, DMAP1, BUB1, SP1, PSMC4, SYMPK, KPNA2,
CDC5L, CLINT1, H4C6, H2BC14, STAG2, SNRNP200, BZW1, FAF1, DNM2, E2F6, RPS6KA4, SSUH2, ZNF625, H2AC7, PNN, PLRG1, SMARCA2, CTBP1, TPX2, PFKP, DNAJA1, NUP155, DSP, ROCK2, MDM2,
PTBP3, HSPB1, MIER1, TFAP4, CHD8, WNK4, MED12L, GTPBP1, ZNF443, H3-4, ZNF829, ORC3, ARGLU1, ACTL6A, BCL11A, TUBGCP2, BRD4, ZNF264, PKNOX1, RLF, COPB2, HSP90AA1, NCAPH, ZNF324B, GCN1,
PLEC, PCBP1, NCAPD2, SMARCA4, TNFAIP2, SNX2, NELFB, MIER2, NPM1, STAB1, EIF4G2, RXRB, PRPF19, UBP1, HAUS7, RFC4, ZNF518A, CHEK1, DDX3X, H2BC21, CSE1L, RPL26, KPNA3, SFI1, HMG20A,
POLR1C, RNF130, HNRNPM, HDAC4, UMPS, LMO7, ANXA11, HMG20B, MAP7, MBD2, KPNA4, NUP93, TUBB, NAT10, CDC20, ZNF773, MDN1, RCOR3, KHDRBS1, VPS36, SMARCA5, KNL1, RCN2, RFC3, SMARCB1,
SETDB1, EHMT2, LPAR4, H2AB1, IPO8, DYNC1LI2, ZNF274, FANCI, EPB41L3, EIF3B, DNTTIP1, POLE2, BRD2, CCT8, TPR, RAVER1, COPA, THRAP3, MED12, TLN2, SMARCC2, DIDO1, RALY, ILF2, HSPA12A,
ERAL1, GEMIN4, UBE2N, PPFIA1, DDX5, AKAP8, MAX, ZNF688, PSMC1, ANAPC2, H2AC6, LAS1L, HSP90B1, ZNF483, TCP1, PSMC2, H2BC9, YEATS2, DDX19B, ATXN1, PFKM, TTF2, TRIM28, ZNF45, HLTF,
GEMIN6, MAP7D3, DIAPH1, RBBP4, MYO15B, UBC, CPSF2, MRE11, ERCC5, ARHGEF2, CAPG, HDLBP, TRIB3, PLPP3, H2AX, TRAP1, ZNF585A, PRCC, KIF21A, ZBTB7A, SF3A1, RAN, XRN2, ELF2, SAP130,
SAE1, EIF2AK3, ECT2, PCBD1, AFG2A, GTF3C2, HSPA6, ZNF460, ERCC6L, CNOT1, SRSF1, PSMD11, NFATC2, VRK1, RIF1, SMCHD1, SHROOM3, PCNT, CTNNA1, TMOD3, CSTF3, USO1, DNAH9, RPL22, H3C15,
EPPK1, EIF4A3, MED23, IPO7, SP3, HIRA, ANLN, BRD7, MACF1, FERMT1, SMARCD1, GULP1, PRP4K, CNOT10, INO80E, COPG2, VPS33A, RFX1, UBE2M, ZNF552, USP24, CHD1L, H2BC11, GPS2, ZFP1,
ABCF1, UBL4A, HMGB2, CSMD1, ARID2, UPF2, WIZ, DDX19A, TUBGCP4, THAP1, GNB3, DOCK8, NR2F2, PARP12, PPP2CB, ARFIP1, INTS8, SPTAN1, NUF2, BCLAF1, YY1, POU2F3, KMT2B, TRAF3IP3, UPF1,
EIF2S3, RNF32-DT, DDX17, HSF4, ADNP, POGZ, MTCL3, UNC45A, NARF, PPP2R5A, CUL1, BRCA1, MAP2K7, ZNF462, NGEF, CTBP2, CPSF7, ZNF195, SNX12, ZBTB7C, DEPDC7, SCRIB, RUVBL2, TFCP2, CTNND1,
ZNF324, ARCN1, ZNF8, H3-3A, SFPQ, H2BC1, MYBBP1A, ZC3HC1, SF3B3, PSMD13, CDKN2AIP, RBM17, EIF3I, YEATS4, HSPA8, TERF2IP, ACTB, MIS12, SEC23A, ZNF569, RCOR2, NDC80, GMPS, EBF1, YWHAE,
NBN, TWF1, RPL31, HMGB3, H2BC12L, HDAC2, TRUB1, EPS8L2, KIF13B, MBD3, PSTPIP2, EXOC2, CNOT12, RERE, HSPD1, CLOCK, LMNA, ZFP82, NSL1, RCOR1, PRR14, XPO5, RBM4, PHGDH, PLK1,
SREK1, SMC4, CLASP1, USP39, DDX42, UHRF2, GSDME, CDC23, H2BC13, HDAC9, DYNC1H1, LIMS1, ITPK1, ANAPC7, CDC16, ACTR1A, MVP, DDX39B, AURKB, ETF1, ZNF302, RCN1, NACC1, RUVBL1, TIAL1,
HSP90AB1, NFKB2, CHRAC1, SNRNP70, CKAP5, WRNIP1, ZNF649, MTA1, SNRNP40, CBX1, DSN1, UCHL5, NRG1, ALDH3A2, BUB1B, TNFRSF8, ZNF566, H2BC26, NUDC, USF2, MIER3, CPSF3, H2AC14, EED, SRP54,
HMGB1, KIF4A, EXOC5, ERCC1, ZMYND8, ACTR2, PPP1CA, PSMD2, SENP7, COPG1, ARNT2, HUWE1, SUMO1, TUBGCP3, RPL13, NFIA, TFCP2L1, PUM1, H2AZ1, CAPZA1, MELK, RELA, HNRNPU, DDX6, SGO1,
CDK2AP2, SF3B1, SPTLC2, RANBP2, COPB1, RBBP7, H2AC20, NCOR2, ORC2, PKN2, DDX41, ZZZ3, TIMM50, BAZ1A, TRMT1L, RBBP5, RBM7, MSH6, PCDH9, FUS, ENAH, CDYL, HELZ2, CARD10, KIF2C,
LRRC40, DCTN2, ARID1A, HDAC5, POLR3E, CACNA1A, PPP6R3, RPLP0, PMF1, NSF, IQGAP1, CHD4, CDK9, MTA2, ZMYM3, H2BC5, SF3A3, PAK4, H2BC17, TAF15, EXOSC10, PDLIM7, HNF1A, NIBAN2, STAT3,
LRRC1, SUV39H2, MDC1, NAV3, TUBA4A, DOCK5, SF3A2, GATAD2A, PARVA, RNF17, MIDEAS, RING1, ZNF689, ZNF280D, RFX5, NUP107, NRF1, PRPF3, H2AC4, GSE1, CWC15, ANXA7, U2AF1, CHAF1A, CCNB1,
RPS6KB2, MTREX, U2AF2, PSMC5, WDR35, DYNC1LI1, SIN3A, EIF5B, RFC5, KPNB1, CDCA8, VPS51, GAPDH, ZNF227, AHNAK, SRSF4, TBL1XR1, H2BC3, SEPTIN9, DROSHA, CBX3, H2BC7, TERF2, H3C2, VPS33B,
FEN1, HTT, TRIM15, PTBP2, SMC1A, CHAF1B, SMARCE1, INTS6, LRWD1, UBA5, SETX, CCT6A, SCAF8, PPP2R5E, UBN1, SCAI, MATR3, MAPK8IP3, TLN1, SNRPE, NSUN5, SMC2, SNRPA, PCNA, DDX39A,
H2BC12, SRP68, JARID2, ZNF335, POLD1, SNW1, TRIP13, SUGT1, RTCB, EIF4ENIF1, MPP2, HSPA5, BCL7A, EZH2, ESRRA, H2BC15, ELAVL1, NR2F1, RPL24, AHDC1, MARK2, SRP72, RACGAP1, SMARCC1, SMN2,
ELF1, PICALM, CCT3, PPM1D, ZNF620, PANX3, ZNF568, MAD1L1, PSMD3, ELP1, MTMR6, NKRF, ABCF3, RFC2, SEH1L, ETV6, ZNF747, UBE2S, RPL26L1, NFIC, BUB3, CCT5, EDC4, FANCD2, CHAMP1,
SNRPD1, USP10, CTCF, SPEN, SHC1, RPS13, E2F3, MPHOSPH8, ZNF764, LENG9, EIF4A1, SAP30, DTYMK, BCL6, CCT2, SHLD1, SAP30L, TFDP1, MAGEE2, CHERP, STK24, HIC2, NF1, CALU, RPL5,
PSMD12, ZNF585B, KDM1A, HELLS, HDAC1, TRIM21, CCT7, MYH9, IDI2, NUDT21, EEF1A1, POLR3D, EIF4A2, GTF3C5, PELO, CDC27, AP1B1, SUZ12, SRRM1, TSG101, IPO5, CNOT3, RANGAP1, BRD8, TNPO1,
SPTBN1, WDR18, DRG1, PRDM16, CBX5, PSMD1, ZMYM2, ZNF644, SUPT16H, YLPM1, EHD1, SHLD2, LZTR1, SMC3, PPP2R1A, BID, TANC2, GTF2I, NIPBL
